mandibulofacial dysostosis with alopecia
Xenopus tropicalis, Alliance of Genome Resources disease annotations

A syndrome characterized by malar and mandibular hypoplasia, typically associated with abnormalities of the ears and eyelids, and with alopecia.

Identifier: DOID:0060365
Synonyms: MFDA
Parent terms: is a syndrome; is a Mandibulofacial Dysostosis; is a alopecia
Evidence codes: IEA electronic annotation

Associated genes (1):
- ednra (endothelin receptor type A): implicated via orthology, IEA based on EDNRA (Hsa), Ednra (Mmu)
